# liver development (GO:0001889)

Organism: Rattus norvegicus
Source: miEAA, GO Annotations indirect mature

microRNAs (21):
- rno-let-7a-5p
- rno-miR-145-5p
- rno-miR-16-5p
- rno-miR-182
- rno-miR-200a-3p
- rno-miR-21-3p
- rno-miR-21-5p
- rno-miR-26b-5p
- rno-miR-27a-3p
- rno-miR-27b-3p
- rno-miR-29a-3p
- rno-miR-30e-5p
- rno-miR-322-5p
- rno-miR-34a-3p
- rno-miR-34a-5p
- rno-miR-450a-5p
- rno-miR-7a-5p
- rno-miR-7b
- rno-miR-93-5p
- rno-miR-98-5p
- rno-miR-9a-5p
